Gene set: PROTEIN PHOSPHATASE TYPE 1 COMPLEX
Species: Homo sapiens
Database: Enrichr library COMPARTMENTS Curated 2025
Set type: proteins located in a subcellular compartment
Resource: https://compartments.jensenlab.org/Search

Genes (14):
MRAS, NCK1, PPP1CA, PPP1R15A, PPP1R15B, PPP1R3A, PPP1R3B, PPP1R3C, PPP1R3D, PPP1R3E, PPP1R3F, PPP1R3G, PPP1R9B, SHOC2
